Organism: Homo sapiens
Source: CellMarker 2.0
Tissue: Oviduct
Condition: normal

Marker genes (2):
- KRT8 (keratin 8): experiment (PMID 33852846)
- OVGP1 (oviductal glycoprotein 1): experiment (PMID 33852846)

Cell type: Secretory epithelial Cell, Oviduct
Cell Ontology: CL:4030006
Papers: Single-cell transcriptomics identifies gene expression networks driving differentiation and tumorigenesis in the human fallopian tube. Cell reports 2021 (PMID 33852846)
